Khan-Khan-Katsanis Syndrome
Rattus norvegicus, Rat Genome Database disease ontology annotations

Identifier: DOID:9000330
Synonyms: 3KS; 3K syndrome; Kahn-Kahn-Katsanis Syndrome; NCAPG2-RELATED CONDITION
Parent terms: is a syndrome; is a Neurodevelopmental Disorders
Evidence codes: ISO sequence orthology

Genes annotated directly (1):
- Ncapg2 (non-SMC condensin II complex, subunit G2): ISO from OMIM; ISO from ClinVar PMID:25741868
